tg/wt 2fold up,sig, interval, mean
Homo sapiens, Enrichr library Enrichr Users Contributed Lists 2020

Set type: gene lists contributed by users
Resource: https://maayanlab.cloud/Enrichr

Genes (32):
CYB5B, ALDH1B1, GLO1, RPS21, GPX4, HNRNPL, PTGES3, SORD, DDX5, DDX17, C3, RAB5B, ALDH1A1, GCLM, PLS1, CTSA, FLII, ILK, DPEP1, TPD52L2, KRT84, TBCB, BIN2, SUGT1, CDK1,
C5, PSME3, FBL, ANXA4, KRT76, EIF3B, AP1M1
